Organism: Mus musculus (genes given as human orthologs)
Source: Harmonizome dataset MPO Gene-Phenotype Associations
Set type: phenotype
Association: gene-phenotype associations from phenotyping studies of knockout mice
Measurement: association by various assays depending on phenotype

Genes (17):
ATP8A2, BBS2, CFH, CLCN2, CLCN3, CNGB3, LCA5, MERTK, MFRP, OPN1SW, PDE6G, PFDN5, PRPH2, RHO, ROM1, RP1, RPE65

Gene list: disorganized photoreceptor outer segment
derangement of the pattern of the photoreceptor region that is rich in the visual pigment rhodopsin (Mammalian Phenotype Ontology, MP_0008586)
Link: http://www.informatics.jax.org/searches/Phat.cgi?id=MP:0008586
